# PMC4196925-pone.0109760.s005.xlsx-Supp Table 1 Genes In Immune mo-PKNOX1 Mod PKNOX1

Organism: Homo sapiens
Source: Enrichr library Rummagene transcription factors
Set type: gene sets mined from supplementary tables of open-access papers
Resource: https://rummagene.com/

Genes (76):
- SORL1 (sortilin related receptor 1)
- KMT5B (lysine methyltransferase 5B)
- PTPRJ (protein tyrosine phosphatase receptor type J)
- KBTBD7 (kelch repeat and BTB domain containing 7)
- MANSC1 (MANSC domain containing 1)
- LSMEM1 (leucine rich single-pass membrane protein 1)
- SLC25A44 (solute carrier family 25 member 44)
- CHRNA10 (cholinergic receptor nicotinic alpha 10 subunit)
- MBOAT2 (membrane bound glycerophospholipid O-acyltransferase 2)
- MAST3 (microtubule associated serine/threonine kinase 3)
- ITGB4 (integrin subunit beta 4)
- F8A2 (coagulation factor VIII associated 2)
- RGS14 (regulator of G protein signaling 14)
- GDPD3 (glycerophosphodiester phosphodiesterase domain containing 3)
- ACOX1 (acyl-CoA oxidase 1)
- DGAT2 (diacylglycerol O-acyltransferase 2)
- NCF4 (neutrophil cytosolic factor 4)
- PLIN4 (perilipin 4)
- CKLF (chemokine like factor)
- PGS1 (phosphatidylglycerophosphate synthase 1)
- ST3GAL4 (ST3 beta-galactoside alpha-2,3-sialyltransferase 4)
- LBR (lamin B receptor)
- S1PR4 (sphingosine-1-phosphate receptor 4)
- MAEA (macrophage erythroblast attacher, E3 ubiquitin ligase)
- ZER1 (zyg-11 related cell cycle regulator)
- RFX2 (regulatory factor X2)
- RPS6KA1 (ribosomal protein S6 kinase A1)
- SELPLG (selectin P ligand)
- CNN2 (calponin 2)
- AQP9 (aquaporin 9)
- SLC25A37 (solute carrier family 25 member 37)
- BCORL1 (BCL6 corepressor like 1)
- FUT7 (fucosyltransferase 7)
- SLC12A9 (solute carrier family 12 member 9)
- LITAF (lipopolysaccharide induced TNF factor)
- ADGRG3 (adhesion G protein-coupled receptor G3)
- STAT5B (signal transducer and activator of transcription 5B)
- NARF (nuclear prelamin A recognition factor)
- THOC5 (THO complex subunit 5)
- CBS (cystathionine beta-synthase)
- PPP1R3B (protein phosphatase 1 regulatory subunit 3B)
- RAC2 (Rac family small GTPase 2)
- TNFRSF1A (TNF receptor superfamily member 1A)
- DNAH17 (dynein axonemal heavy chain 17)
- RNF167 (ring finger protein 167)
- SAFB (scaffold attachment factor B)
- ZNF2 (zinc finger protein 2)
- NFE2 (nuclear factor, erythroid 2)
- ASB8 (ankyrin repeat and SOCS box containing 8)
- EHD1 (EH domain containing 1)
- RTN2 (reticulon 2)
- F8A3 (coagulation factor VIII associated 3)
- RAB36 (RAB36, member RAS oncogene family)
- DHRS13 (dehydrogenase/reductase 13)
- PAFAH1B1 (platelet activating factor acetylhydrolase 1b regulatory subunit 1)
- APBB1IP (amyloid beta precursor protein binding family B member 1 interacting protein)
- PKNOX1 (PBX/knotted 1 homeobox 1)
- FLOT2 (flotillin 2)
- CTDP1 (CTD phosphatase 1)
- BASP1 (brain abundant membrane attached signal protein 1)
- KCTD21 (potassium channel tetramerization domain containing 21)
- ABTB1 (ankyrin repeat and BTB domain containing 1)
- NATD1 (N-acetyltransferase domain containing 1)
- FRAT2 (FRAT regulator of Wnt signaling pathway 2)
- ITGAX (integrin subunit alpha X)
- F8A1 (coagulation factor VIII associated 1)
- LRIF1 (ligand dependent nuclear receptor interacting factor 1)
- IRAG1 (inositol 1,4,5-triphosphate receptor associated 1)
- NLRX1 (NLR family member X1)
- PADI2 (peptidyl arginine deiminase 2)
- SRPK1 (SRSF protein kinase 1)
- MMP25 (matrix metallopeptidase 25)
- SH3BP5L (SH3 binding domain protein 5 like)
- KREMEN1 (kringle containing transmembrane protein 1)
- CNOT3 (CCR4-NOT transcription complex subunit 3)
- LMTK1 (lemur tail kinase 1)

Study: PMC4196925
